IRF2BP2
Homo sapiens, miEAA, miRTarBase mature

microRNAs (80):
- hsa-let-7a-3p
- hsa-let-7b-3p
- hsa-let-7b-5p
- hsa-let-7c-5p
- hsa-let-7f-1-3p
- hsa-let-7f-2-3p
- hsa-miR-103a-3p
- hsa-miR-1185-1-3p
- hsa-miR-1185-2-3p
- hsa-miR-1226-3p
- hsa-miR-1250-3p
- hsa-miR-1261
- hsa-miR-1270
- hsa-miR-1277-5p
- hsa-miR-138-2-3p
- hsa-miR-153-5p
- hsa-miR-155-5p
- hsa-miR-186-5p
- hsa-miR-190a-3p
- hsa-miR-204-5p
- hsa-miR-211-5p
- hsa-miR-222-3p
- hsa-miR-29b-2-5p
- hsa-miR-29c-3p
- hsa-miR-300
- hsa-miR-3121-3p
- hsa-miR-3146
- hsa-miR-3201
- hsa-miR-320a-3p
- hsa-miR-3618
- hsa-miR-3682-3p
- hsa-miR-381-3p
- hsa-miR-3940-5p
- hsa-miR-3976
- hsa-miR-4263
- hsa-miR-431-5p
- hsa-miR-432-5p
- hsa-miR-4328
- hsa-miR-4422
- hsa-miR-4436b-5p
- hsa-miR-4446-5p
- hsa-miR-4507
- hsa-miR-4539
- hsa-miR-4666a-3p
- hsa-miR-4668-3p
- hsa-miR-4683
- hsa-miR-4698
- hsa-miR-4716-5p
- hsa-miR-4724-5p
- hsa-miR-4733-3p
- hsa-miR-4755-5p
- hsa-miR-4780
- hsa-miR-4789-5p
- hsa-miR-4791
- hsa-miR-4802-5p
- hsa-miR-498-5p
- hsa-miR-5006-3p
- hsa-miR-501-5p
- hsa-miR-5011-5p
- hsa-miR-548c-3p
- hsa-miR-548p
- hsa-miR-551b-5p
- hsa-miR-576-5p
- hsa-miR-615-3p
- hsa-miR-620
- hsa-miR-623
- hsa-miR-629-5p
- hsa-miR-6514-5p
- hsa-miR-6773-3p
- hsa-miR-6780b-3p
- hsa-miR-6835-3p
- hsa-miR-6839-3p
- hsa-miR-6856-3p
- hsa-miR-6879-3p
- hsa-miR-6892-5p
- hsa-miR-7849-3p
- hsa-miR-8055
- hsa-miR-8063
- hsa-miR-8076
- hsa-miR-98-3p
